Gene list: PC(18:3(6Z,9Z,12Z)/20:4(5Z,8Z,11Z,14Z))
Species: Homo sapiens
Database: Harmonizome dataset HMDB Metabolites of Enzymes
Link: http://www.hmdb.ca/metabolites/HMDB08180
Set type: metabolite
Association: protein-metabolite associations by manual literature curation
Measurement: association by literature curation

Genes (77):
- PLA2G12B (phospholipase A2 group XIIB)
- PLD1 (phospholipase D1)
- ATP10A (ATPase phospholipid transporting 10A (putative))
- PCYT1B (phosphate cytidylyltransferase 1B, choline)
- LYPLA2 (lysophospholipase 2)
- PLA2G4F (phospholipase A2 group IVF)
- PLA2G15 (phospholipase A2 group XV)
- ATP11B (ATPase phospholipid transporting 11B (putative))
- ATP10B (ATPase phospholipid transporting 10B (putative))
- PTDSS1 (phosphatidylserine synthase 1)
- PLA2G2F (phospholipase A2 group IIF)
- ATP9A (ATPase phospholipid transporting 9A)
- ATP11A (ATPase phospholipid transporting 11A)
- PCTP (phosphatidylcholine transfer protein)
- ARFGAP1 (ARF GTPase activating protein 1)
- PLD2 (phospholipase D2)
- APOA5 (apolipoprotein A5)
- PITPNM3 (PITPNM family member 3)
- ATP8B1 (ATPase phospholipid transporting 8B1)
- PLA2G5 (phospholipase A2 group V)
- ATP8B3 (ATPase phospholipid transporting 8B3)
- PITPNA (phosphatidylinositol transfer protein alpha)
- PLD6 (phospholipase D family member 6)
- CEPT1 (choline/ethanolamine phosphotransferase 1)
- PLD4 (phospholipase D family member 4)
- PLTP (phospholipid transfer protein)
- PEMT (phosphatidylethanolamine N-methyltransferase)
- ATP8A2 (ATPase phospholipid transporting 8A2)
- LPCAT1 (lysophosphatidylcholine acyltransferase 1)
- ATP11C (ATPase phospholipid transporting 11C (ATP11C blood group))
- PLD3 (phospholipase D family member 3)
- PLA2G6 (phospholipase A2 group VI)
- LCAT (lecithin-cholesterol acyltransferase)
- PLSCR5 (phospholipid scramblase family member 5)
- LPCAT3 (lysophosphatidylcholine acyltransferase 3)
- PCYT1A (phosphate cytidylyltransferase 1A, choline)
- PITPNB (phosphatidylinositol transfer protein beta)
- SCGB1A1 (secretoglobin family 1A member 1)
- PLSCR2 (phospholipid scramblase 2)
- CHPT1 (choline phosphotransferase 1)
- PLA2G4C (phospholipase A2 group IVC)
- PLA2G12A (phospholipase A2 group XIIA)
- PLA2G4A (phospholipase A2 group IVA)
- PLSCR1 (phospholipid scramblase 1)
- PLSCR3 (phospholipid scramblase 3)
- PLA2G1B (phospholipase A2 group IB)
- LYPLA1 (lysophospholipase 1)
- LPCAT2 (lysophosphatidylcholine acyltransferase 2)
- PLB1 (phospholipase B1)
- ATP10D (ATPase phospholipid transporting 10D (putative))
- PITPNM2 (phosphatidylinositol transfer protein membrane associated 2)
- SGMS1 (sphingomyelin synthase 1)
- PLA2G2E (phospholipase A2 group IIE)
- SGMS2 (sphingomyelin synthase 2)
- ATP8A1 (ATPase phospholipid transporting 8A1)
- PLA2G4B (phospholipase A2 group IVB)
- PLA2G2A (phospholipase A2 group IIA)
- CHKA (choline kinase alpha)
- PITPNM1 (phosphatidylinositol transfer protein membrane associated 1)
- PNPLA6 (patatin like domain 6, lysophospholipase)
- LRAT (lecithin retinol acyltransferase)
- PEBP1 (phosphatidylethanolamine binding protein 1)
- PLA2G2D (phospholipase A2 group IID)
- PLSCR4 (phospholipid scramblase 4)
- BDH1 (3-hydroxybutyrate dehydrogenase 1)
- PLA2G3 (phospholipase A2 group III)
- ATP8B2 (ATPase phospholipid transporting 8B2)
- ATP8B4 (ATPase phospholipid transporting 8B4 (putative))
- PLA2G2C (phospholipase A2 group IIC)
- CLC (Charcot-Leyden crystal galectin)
- PEBP4 (phosphatidylethanolamine binding protein 4)
- MOGAT2 (monoacylglycerol O-acyltransferase 2)
- PLCD3 (phospholipase C delta 3)
- PLA2G4D (phospholipase A2 group IVD)
- PLA2G4E (phospholipase A2 group IVE)
- PLA2G10 (phospholipase A2 group X)
- ABCB4 (ATP binding cassette subfamily B member 4)
